# HP_AGGRESSIVE_BEHAVIOR

Organism: Homo sapiens
Source: MSigDB 2026.2.Hs, Human Phenotype Ontology

Aggressive behavior. Behavior or an act aimed at harming a person, animal, or physical property (e.g., acts of physical violence; shouting, swearing, and using harsh language; slashing someone's tires). []

Members (332):
MBD5, WARS2, SLC52A2, SPR, UQCC2, SQSTM1, LRRC7, DDX3X, WDR62, PSMD12, PIDD1, TMEM147, VCP, JARID2, KMT5B, TCF20, SCN1A, KCNQ3, MAOA, MANBA, MAB21L1, HIVEP2, IMPA1, EIF2S3, SOX5,
NAGS, MT-TL2, HERC2, PYCR2, CHD2, MAPT, TBC1D24, WDR45, MED12, TREM2, PRNP, ELP2, ANK3, DGCR2, FAM177A1, DCDC2, PIGH, WAC, RNU4-2, AFF2, SGSM3, LINGO1, KMT2E, KDM5B, TMEM240,
SCN8A, CAPRIN1, SLC2A3, TSC1, OCRL, HTRA1, RUSC2, PTBP1, BCAP31, UBTF, WBP4, SPEN, PGM2L1, RORB, SLC32A1, PLA2G6, UBAP2L, NAXD, TMEM231, CUL4B, NRCAM, GAMT, RNU2-2, RPS6KC1, TRA2B,
KDM3B, SETD1A, DYRK1A, CNTNAP2, ATP1A2, TIMM50, HDC, FBXW11, MED16, MAPK10, TM2D3, JKAMP, CASP2, RBBP8, CYP27A1, LINS1, ZSCAN10, FMO3, AHDC1, TCF4, NAV3, CEP85L, RFX7, SMARCE1, APC2,
AGO1, INPP5E, CDC42BPB, DGCR8, ABCA2, ALDH4A1, TYROBP, EEF1A2, ZMYND11, KIF11, CACNA1A, JRK, MED12L, DHCR7, CHD5, STEEP1, PCDH19, BRF1, CHMP2B, PTCHD1, TRIO, KDM4B, TAF4, BCOR, PDE2A,
LSM7, RAP1GDS1, DGCR6, HNRNPH2, SYN1, TDO2, NSD1, NDST1, EBP, FRMPD4, KDM5C, CACNB4, RLIM, ARID2, CTCF, TBX1, DYNC1I2, TBP, CLCN4, GRIA3, NDP, SLC1A3, FIG4, SMARCC2, GABRB3,
SUCLG1, PPFIA3, TTC19, SH2B1, NIPBL, CNKSR2, SIN3A, PPP2R5D, SMARCD1, FEM1B, UNC13A, GRIK2, CHD8, GABRD, MYT1L, TFE3, HTT, NSUN6, SASS6, RNU5B-1, PSEN1, SHANK3, HDAC4, CEP152, NAA10,
KICS2, DPYSL5, SATB2, SCAF4, ATP7B, ECM1, SLC6A17, AP1G1, CREBBP, TTC5, MGAT2, LMAN2L, SLITRK2, TMEM222, NBEA, SMARCA2, SLITRK1, VPS16, MAN1B1, ACBD6, USP7, MSL2, SUPT16H, CLCN2, TMEM67,
EHMT1, EBF3, GLDC, GABRA1, EFHC1, NFIB, USP9X, NFASC, NDC1, PRKAR1B, KDM6B, ADSL, PACS1, TRAPPC10, PANK2, ARID1B, AGO2, ATXN10, SLC6A8, KCNT1, FOXP1, MED25, MED13L, ADAT3, MAPK1,
IQSEC2, FTSJ1, DNM1, CPLX1, ZFX, BPTF, UBE3C, SRCAP, TMEM106B, SETBP1, NEXMIF, SARS1, UROC1, MMADHC, MARK2, UBE2A, PHIP, CTNNB1, HEPHL1, SMARCA4, COQ5, SHMT2, SETD2, FBXL3, KMT2A,
IFNG, FGF14, NKAP, CCT3, GNB1, SLC25A13, ALG14, MECP2, BCORL1, BAIAP2, COG3, ATP1A3, ESS2, NONO, ARPC4, PRRT2, GRN, PSMB1, PIGL, CAMTA1, DEAF1, ASPM, NSD2, ADNP, AP1S2,
SOX4, DPYD, ZMIZ1, PUS3, PSEN2, POU4F1, CHKA, KLHL20, SPTBN1, ZBTB20, NAGLU, PAK3, LEPR, PRODH, DNM1L, HSD17B10, TRIP12, POGZ, SPAST, CUX2, APOE, PAH, CAMK2B, FERRY3, GRIN2A,
PUS7, DPF2, EP300, HECTD4, PIGY, SLC4A10, GNS, RHOBTB2, SCN2A, DNMT3A, ALDH5A1, GDAP2, DPAGT1, SLC2A1, KNL1, ENTPD1, CILK1, ARID1A, ATP9A, VPS13A, BCKDK, UBE4A, CEP290, TTI2, ODC1,
NSDHL, STT3A, IQSEC1, ATP13A2, SMARCB1, SOX11, TSC2

Exact source: HP:0000718
